# Loeys-Dietz syndrome 6

Organism: Xenopus tropicalis
Source: Alliance of Genome Resources disease annotations
Evidence codes: IEA electronic annotation

A Loeys-Dietz syndrome characterized by aortic/arterial aneurysm and dissection in association with connective tissue findings that has material basis in heterozygous mutation in the SMAD2 gene (601366) on chromosome 18q21.

Associated genes (1):
- smad2 (SMAD family member 2): implicated via orthology, IEA based on SMAD2 (Hsa)

Identifier: DOID:0060964
Synonyms: LDS6
Parent terms: is a Loeys-Dietz syndrome
